BIOCARTA_PRC2_PATHWAY
Rattus norvegicus, MSigDB C2, Enrichment Map gene sets

Note: members projected from human orthologs

Genes (11):
- Bmi1 (BMI1 proto-oncogene, polycomb ring finger)
- Cbx4 (chromobox 4)
- Eed (embryonic ectoderm development)
- Ezh1 (enhancer of zeste 1 polycomb repressive complex 2 subunit)
- Ezh2 (enhancer of zeste 2 polycomb repressive complex 2 subunit)
- Hdac1 (histone deacetylase 1)
- Hdac2 (histone deacetylase 2)
- Phc1 (polyhomeotic homolog 1)
- Rbbp7 (RB binding protein 7, chromatin remodeling factor)
- Ring1 (ring finger protein 1)
- Yy1 (YY1 transcription factor)
